Organism: Homo sapiens
Source: DSigDB
Evidence: ChEMBL activity

Targets (1):
- CYP1A2 (cytochrome P450 family 1 subfamily A member 2): AC50 10000.0 nM; AC50 3162.28 nM

Compound: 2-(4-methylpiperazin-1-yl)quinoline
